Relations of Homo sapiens GAS8-AS1 in curated interaction databases, through Pathway Commons

GAS8-AS1 interacts with EEF1A2 (BioGRID) [PMID 33961781].